Organism: Caenorhabditis elegans
Source: WormBase phenotype annotations

Genes whose perturbation gives this phenotype (2):
- dat-1 (Sodium-dependent dopamine transporter): (allele) WBPaper00041219
- swip-10 (Metallo-beta-lactamase domain-containing protein 1): (allele) WBPaper00041219

Phenotype: reversion of swimming paralysis
Animals that exhibit paralysis (reduced thrashing) revert back to normal swimming behavior that can be tabulated as a reversion index (number revertants/number paralysis) and reversion probability (time in reversion/time after paralysis).
Identifier: WBPhenotype:0002375
Parent terms: is a swimming induced paralysis
